Transcription factor: ZNF625 (zinc finger protein 625)
Species: Homo sapiens
Database: ChEA3 tissue library, colon
Content: genes co-expressed with the factor in samples of this tissue

Co-expressed genes (300):
NT5C1B, BCORP1, CXADRP3, RPL21P129, CFAP299, CTD-2547L16.3, PGAM1P5, RP11-507M3.1, HLA-DPB2, RP11-3D23.1, SPATA31C1, AC005281.1, RP11-134G8.6, RP11-472I20.5, RPL7P20, OSTF1P1, HMGB1P11, MYOZ3, EPS15P1, RPL29P30, INSL6, RP11-216M21.9, RP11-264F23.1, RPS26P31, RP11-732A19.1,
AC009948.7, AC005480.1, KIRREL3, ZNF93, TCERG1L, SERTAD4BP, AC092155.1, EIF4A1P4, OAZ3, AMY1B, SLC22A11, GXYLT1P4, IGHVII-20-3, SHISA2, RP11-318I4.2, CAMK2A, GS1-531I17.3, NUTF2P2, VENTXP4, RPS10P5, RP11-170N16.1, C1QTNF9, PCDHB16, RP11-1016B18.1, RPL23AP58,
HEATR4, ADAM1B, RPL23AP2, RP3-340B19.2, ZIK1, LINC00933, RP11-791G16.2, RP11-15B24.5, HNRNPCP2, RPL7AP31, FER1L5, NDST3, RP11-339A7.1, OVCH1, SLC36A3, LMNTD1, RPL7P16, TUNAR, RP1-274L7.4, KCTD1, EEF1DP1, TIMM21, PCDHGA1, RP11-529H20.3, BP-21201H5.1,
RPL7P32, BRD3OS, CCNB3P1, RP11-167N24.3, HADHAP1, GLYATL2, RPL7P41, HMGN2P7, SMARCAL1, RP11-307F22.2, RP11-6K23.1, PTPRQ, RPL21P121, AC002429.5, PRPF38AP1, RPL21P24, CYP17A1, USP9YP3, RHEX, PRR27, ZCWPW2, TTC28, RP11-7D5.2, XX-CR54.1, OR52P1,
AC009961.2, C12orf60, ZNF610, KCNQ3, RP11-9J18.1, LASP1NB, SLITRK5, PATE4, FAM106A, PIGB, RPL3P3, METTL21EP, RP11-420H19.3, PHB1P11, FGF14, SCN2A, NAV1, RPL21P41, RP11-84H6.1, RP1-278E11.3, GAPDHP65, MTCO3P21, RP11-506B6.7, ATP5MC2P4, HTR2A,
RP11-113D6.10, RP11-179H18.5, ANKFN1, RP11-144C15.1, PAQR7, RP11-64C12.3, RPS4XP8, CTD-2311M21.2, ACTG1P9, NALCN, CH17-13I23.3, RP11-159F24.2, TCTN2, KCTD16, RP11-407P2.1, ZNF626, AC092798.2, RP11-544A12.5, C2orf92, FTLP1, KLKP1, FTLP15, RP11-267J23.4, BEAN1, RXYLT1,
RP11-166B2.1, CTC-543D15.1, RP11-147I11.1, RP11-454P7.3, KCNC2, HNRNPA1P39, FTH1P8, PKD2L2, LRRC2, RPS5P7, TPT1P5, MAGI2, PCBP3, NOX5, ADAD2, RPL21P131, RPL7P26, RPL5P5, RPL7P6, RPS23P2, ZNF285, DHFR2, LUZP2, SCN1A, CARD14,
WNK3, RBPJP6, ANGPT4, EIF4ENIF1, ZNF433, EEF1B2P2, RPS19P1, LRRC74BNL, GDF5-AS1, SYNE1, AIPL1, HMGN2P46, RPL21P33, RP11-177B4.1, HYAL4, RPL19P1, RP1-13D10.5, RP11-244E17.1, ZNF578, SUB1P1, RP11-119F7.3, ZNF549, SPRED3, HSP90AA5P, MMP16,
GRAMD4P7, FRRS1L, RP11-12A20.4, AL360294.1, GAPDHP38, FAM161B, CTD-2102P23.1, RSU1P2, LCTL, RPS27AP2, ZSCAN4, RPL31P11, EIF4BP5, RP11-464D20.2, MTND2P31, RPL23AP38, ZNF542P, CLLU1, CDH12, RPS26P43, RPL34P18, ZIM3, RP11-1036F1.1, PHKG1, RPL23AP12,
SYCP1, RP4-612B18.1, ACP7, CTD-2161E19.1, NACA4P, RPS10P14, RPL3P10, WHAMMP2, RP11-25I15.1, RPL23AP74, SHISAL2A, AP003068.18, PPIAP13, SEPTIN7P8, DSEL, SLC47A1, SFTPB, RPL23AP55, FAM9B, YWHAEP7, CFL1P7, RPSAP29, RP11-367G18.2, FAM153A, SLC6A15,
RP11-428G5.7, AL354828.1, MEP1AP4, KB-1517D11.2, RP11-511B7.1, RP11-215A21.2, SNTG1, RP11-552O4.2, CCDC200, CYP20A1, ZNF404, RPS6P25, AL356289.1, OR7E12P, RP3-454G6.2, RP11-925D8.1, ZC3H10, BTF3P15, RPS3P6, RP11-571F15.3, RP11-713H12.1, RP11-613M5.2, PINLYP, SRARP, FTH1P12,
PEX5L, RP11-628J14.1, NOS2P3, RP11-480I12.9, ODAD1, ZNF154, CTD-2062F14.2, AC097523.1, RPS15AP25, GNB4, RP11-730A19.5, RP11-175B9.3, RP3-342P20.2, RP11-118H4.1, RPL17P41, COL19A1, SYT16, RAD9B, UQCRHL, IGKV2D-18, MDS2, RPS18P9, ERCC4, SPACA3, KB-288A10.19
